# AT5G01200

Organism: Arabidopsis thaliana
Source: AGRIS AtRegNet

Confirmed direct targets, PMID 25533953 (1):
- PHB (Homeobox-leucine zipper family protein / lipid-binding START domain-containing protein)
